microRNA set: regulation of thyroid hormone mediated signaling pathway (GO:0002155)
Species: Homo sapiens
Database: miEAA, GO Annotations indirect mature

microRNAs (2):
- hsa-miR-122-5p
- hsa-miR-148b-3p
